HP_CENTRAL_RETINAL_VESSEL_VASCULAR_TORTUOSITY
Homo sapiens, MSigDB 2026.2.Hs, Human Phenotype Ontology

Central retinal vessel vascular tortuosity. The presence of an increased number of twists and turns of retinal blood vessels (arteries, arterioles, veins, venules). [https://orcid.org/0000-0002-0736-9199]

Exact source: HP:0007768

Members (11):
- MT-ND6 (mitochondrially encoded NADH dehydrogenase 6)
- NEK1 (NIMA related kinase 1)
- MT-ND2 (mitochondrially encoded NADH dehydrogenase 2)
- MT-ND1 (mitochondrially encoded NADH dehydrogenase 1)
- SELENOI (selenoprotein I)
- MT-CO3 (mitochondrially encoded cytochrome c oxidase III)
- MT-ND4 (mitochondrially encoded NADH dehydrogenase 4)
- MT-CYB (mitochondrially encoded cytochrome b)
- MT-ND4L (mitochondrially encoded NADH 4L dehydrogenase)
- MT-ATP6 (mitochondrially encoded ATP synthase 6)
- MT-ND5 (mitochondrially encoded NADH dehydrogenase 5)
